complement component C4b receptor activity
Mus musculus, Gene Ontology annotations

Combining with the C4b product of the classical complement cascade and transmitting the signal from one side of the membrane to the other to initiate a change in cell activity.

Identifier: GO:0001861
Parent terms: is a opsonin receptor activity; is a complement receptor activity
Aspect: molecular function
Evidence codes: ISO sequence orthology

Genes annotated directly (1):
- Cr1l (complement C3b/C4b receptor 1 like): enables, ISO
